Organism: Mus musculus
Source: Mouse Genome Informatics, Mammalian Phenotype annotations of single-gene genotypes

Genes whose perturbation gives this phenotype (35):
- 4930524B15Rik (RIKEN cDNA 4930524B15 gene): 4930524B15Rik<em1(IMPC)Mbp>/4930524B15Rik<em1(IMPC)Mbp>
- Neurl4 (neuralized E3 ubiquitin protein ligase 4): Neurl4<em1(IMPC)Mbp>/Neurl4<em1(IMPC)Mbp>
- Gpbar1 (G protein-coupled bile acid receptor 1): Gpbar1<tm1Gvas>/Gpbar1<tm1Gvas> PMID:16724960
- Sox7 (SRY (sex determining region Y)-box 7): Sox7<tm1.1Dsco>/Sox7<+> PMID:22723016
- Rnf5 (ring finger protein 5): Rnf5<tm1.1(KOMP)Vlcg>/Rnf5<+>
- Blvra (biliverdin reductase A): Blvra<tm1.1Rsto>/Blvra<tm1.1Rsto> PMID:29195835
- Tmcc2 (transmembrane and coiled-coil domains 2): Tmcc2<em1(IMPC)Mbp>/Tmcc2<+>
- Cand1 (cullin associated and neddylation disassociated 1): Cand1<em1(IMPC)Mbp>/Cand1<+>
- Evc2 (EvC ciliary complex subunit 2): Evc2<em1(IMPC)Mbp>/Evc2<em1(IMPC)Mbp>
- Sack1h (scaffolding CK1 anchoring protein H): Fam83h<em1(IMPC)Ccpcz>/Fam83h<+>
- Rnf208 (ring finger protein 208): Rnf208<em1(IMPC)Ccpcz>/Rnf208<em1(IMPC)Ccpcz>
- Prmt7 (protein arginine N-methyltransferase 7): Prmt7<tm1a(EUCOMM)Wtsi>/Prmt7<tm1a(EUCOMM)Wtsi>
- Asic3 (acid-sensing ion channel 3): Asic3<em1(IMPC)Mbp>/Asic3<em1(IMPC)Mbp>
- Sox4 (SRY (sex determining region Y)-box 4): Sox4<em1(IMPC)Mbp>/Sox4<+>
- Sik3 (SIK family kinase 3): Sik3<tm1Htake>/Sik3<tm1Htake> PMID:22662228
- Pebp1 (phosphatidylethanolamine binding protein 1): Pebp1<em1(IMPC)Tcp>/Pebp1<em1(IMPC)Tcp>
- Frem1 (Fras1 related extracellular matrix protein 1): Frem1<eyes2>/Frem1<eyes2> PMID:23221805
- Tent4a (terminal nucleotidyltransferase 4A): Tent4a<tm1b(EUCOMM)Hmgu>/Tent4a<tm1b(EUCOMM)Hmgu>
- Lrrtm2 (leucine rich repeat transmembrane neuronal 2): Lrrtm2<em1(IMPC)Mbp>/Lrrtm2<em1(IMPC)Mbp>
- Shisal1 (shisa like 1): Shisal1<em1(IMPC)Ccpcz>/Shisal1<em1(IMPC)Ccpcz>
- Plcb4 (phospholipase C, beta 4): Plcb4<tm1b(EUCOMM)Wtsi>/Plcb4<tm1b(EUCOMM)Wtsi>
- Tprg1 (transformation related protein 63 regulated 1): Tprg1<em1(IMPC)Mbp>/Tprg1<em1(IMPC)Mbp>
- Cftr (CF transmembrane conductance regulator): Cftr<tm1Unc>/Cftr<tm1Unc> PMID:1380723
- Brd2 (bromodomain containing 2): Brd2<em1(IMPC)Wtsi>/Brd2<em1(IMPC)Wtsi>
- Lrrc17 (leucine rich repeat containing 17): Lrrc17<em1(IMPC)Ccpcz>/Lrrc17<em1(IMPC)Ccpcz>
- Aim2 (absent in melanoma 2): Aim2<em1(IMPC)Ccpcz>/Aim2<em1(IMPC)Ccpcz>
- Slc10a1 (solute carrier family 10 (sodium/bile acid cotransporter family), member 1): Slc10a1<em1(IMPC)Mbp>/Slc10a1<em1(IMPC)Mbp>
- Pkhd1 (polycystic kidney and hepatic disease 1): Pkhd1<tm1Sswi>/Pkhd1<tm1Sswi> PMID:18286309
- Shank1 (SH3 and multiple ankyrin repeat domains 1): Shank1<em1(IMPC)Mbp>/Shank1<em1(IMPC)Mbp>
- Rbbp4 (retinoblastoma binding protein 4, chromatin remodeling factor): Rbbp4<em1(IMPC)Mbp>/Rbbp4<+>
- Ugt1a2 (UDP glucuronosyltransferase 1 family, polypeptide A2): Ugt1<tm1.1Afmu>/Ugt1<tm1.1Afmu> PMID:22094718
- Afdn (afadin, adherens junction formation factor): Afdn<em1(IMPC)Mbp>/Afdn<+>
- Sox17 (SRY (sex determining region Y)-box 17): Sox17<tm1Ysk>/Sox17<+> PMID:23293295
- Foxf1 (forkhead box F1): Foxf1<em1Vvk>/Foxf1<+> PMID:31199666
- Sult1a1 (sulfotransferase family 1A, phenol-preferring, member 1): Sult1a1<em1(IMPC)Ccpcz>/Sult1a1<em1(IMPC)Ccpcz>

Further genes annotated to more specific terms (39):
Abcb4, Abcc2, Abcd3, Acadl, Amacr, Apoc1, Arl3, Bicc1, Cckar, Chuk, Coro1c, Cyp27a1, Cyp7a1, Ehbp1l1, Gucy1b1, Hes1, Hlx, Itch, Jchain, Klb, Nr1h4, Onecut1, Pctp, Pex2, Pon3,
Pou2af2, Rala, Shh, Slc10a2, Slc15a5, Slc27a5, Soat2, Stard10, Stard4, Thbs1, Trappc9, Vti1b, Wwox, Zmynd11

Phenotype: abnormal gallbladder morphology
any structural anomaly of the organ which serves as a storage reservoir for bile
Identifier: MP:0005084
Parent terms: is a abnormal gland morphology; is a abnormal biliary tract morphology
Child terms with annotated genes: absent gallbladder (4); abnormal bile composition (22); dilated gallbladder (6); abnormal gallbladder epithelium morphology (3); abnormal cystic duct morphology (8); abnormal gallbladder size (29); abnormal gallbladder smooth muscle morphology (2)
